Organism: Homo sapiens
Source: Harmonizome dataset Pathway Commons Protein-Protein Interactions
Set type: interacting protein
Association: protein-protein associations from low-throughput or high-throughput protein-protein interaction data
Measurement: association by data aggregation

Genes (1):
CALM1

Gene set: PPEF2
protein phosphatase, EF-hand calcium binding domain 2. This gene encodes a member of the serine/threonine protein phosphatase with EF-hand motif family. The protein contains a protein phosphatase catalytic domain, and at least two EF-hand calcium-binding motifs in its C terminus. Although its substrate(s) is unknown, the encoded protein, which is expressed specifically in photoreceptors and the pineal, has been suggested to play a role in the visual system. This gene shares high sequence similarity with the Drosophila retinal degeneration C (rdgC) gene. [provided by RefSeq, Jul 2008] (NCBI Entrez Gene Database, 5470)
Link: http://www.ncbi.nlm.nih.gov/gene/5470
